# Chromosome 18 tetrasomy 18p

Organism: Homo sapiens
Source: Enrichr library Rare Diseases AutoRIF ARCHS4 Predictions
Set type: genes associated with a disease
Resource: https://amp.pharm.mssm.edu/geneshot/

Genes (200):
AC013264.1 ADIPOR1 AHCTF1 AKAP13 ANKRD44 AP000769.1 APAF1 ARHGAP11A ARHGAP19 ASPM ATM ATP11B BACH1 BIRC6 BLM BMP2K BNIP3L BOD1L1 BUB1B CBL CCNA2 CCNB1 CCNB2 CDCA2 CENPE
CEP192 CEP350 CHD1 CKAP2L CKAP5 CNOT1 CR1 CSE1L DCAF12 DCP2 DDX60L DEPDC1B DOCK11 DOCK2 DOCK8 E2F3P1 EPB41 ERBIN FBXL5 FBXO7 FECH FYB1 G2E3 G3BP1 GCA
GOLGA5P1 GPBP1L1 GSPT1 GVINP1 HEATR1 HECA HERC1 HJURP HMGB2 HNRNPU HSPE1P18 IFIT1B IGF2R JMJD1C KDM7A KIF11 KIF14 KIF15 KIF18A KIF20A KIF20B KIF23 KIF2C KPNA2 LBR
LRRK2 LYN LYST MAP3K1 MAP3K2 MARCHF8 MBNL3 MCTP2 MDN1 MIS18BP1 MKRN1 MNDA MORC3 MRE11 MSH2 MTND5P24 MXD1 MYCBP2 NAMPT NCAPG NCOA4 NEIL3 NIBAN1 NIN NIPBL
NUFIP2 NUP107 NUP153 NUP160 NUP50 NUSAP1 OSBPL8 PARP14 PARP8 PCNX1 PELI1 PIK3CG PIM1 PLK4 PLXNC1 PPP1R12A PPP4R3A PRPF40A PTAR1 PTBP3 PTPRC RAD21 RANBP2 RASSF2 RBM12
RESF1 REST RICTOR RIF1 RIOK3 RIPOR2 RNF149 RNF169 RNF213 RP11-925D8.3 SAMD9 SCAF11 SF3B1 SHOC1 SKA3 SLC12A6 SLC25A37 SMC3 SMC4 SMG1 SNCA SORL1 SP1 SP3 SPAG5
SPATA20P1 SPG11 SRSF10 SSH2 STK26 STK4 STRADB TAF4B TCP11L2 TENT5C TLR1 TLR6 TLR8 TMEM14EP TMEM154 TMPO TOP2A TOPBP1 TPR TRANK1 TRIM58 TRIP12 TTK TUT7 U2SURP
UBR2 UBR5 USP1 USP15 USP24 USP32 USP7 UTRN VCPIP1 VNN2 VRK1 WAPL WASHC4 WDHD1 WDR26 WNK1 XPO1 XPO7 XRCC5 YOD1 ZBTB44 ZEB2 ZNF207 ZNF267 ZNF281
